Organism: Homo sapiens
Source: DGIdb

Targets (7):
- WRN (WRN RecQ like helicase): DTC
- MAPT (microtubule associated protein tau): DTC
- HKDC1 (hexokinase domain containing 1): DTC
- PLK1 (polo like kinase 1): DTC
- TP53 (tumor protein p53): DTC
- IDH1 (isocitrate dehydrogenase (NADP(+)) 1): DTC
- VDR (vitamin D receptor): DTC

Compound: 2,6-DIMETHOXYQUINONE
